Organism: Homo sapiens
Source: ChEA3, ARCHS4 co-expression library
Content: the 300 genes whose expression follows the factor's most closely across public RNA-seq samples

Co-expressed genes (300):
TCF12, BOC, KIRREL2, ROBO1, TFAP2B, PRDM13, TAGLN3, DLL1, CDH2, RFX4, FGFBP3, DLL3, RGS16, TUBA1A, TUBB2B, WSB1, SDK2, DPYSL5, PTN, ST8SIA2, SLITRK2, DCC, CNTFR, CA14, FZD3,
PLXNA2, TMEFF1, ZNF608, DBX1, TUBB3, GREB1L, MEX3A, PTPRS, MEGF10, MSMO1, RND3, DPYSL4, ZIC1, RCN1, CHD7, CKB, POU3F2, TLE1, STOX2, GLI3, ENAH, CLCP2, PCDHB2, MID1, VANGL2,
CCDC140, SEMA5B, ZNF423, AUTS2, PCBP4, VIM, EDNRB, CRB2, FZD10, RGMB, FAT4, NES, SOX3, MAGED1, CRISPLD1, PHYHIPL, KIF1B, TTYH1, AFDN, PCDH18, RSL24D1P5, MACROH2A2, RCN2, BTBD17, SORCS1,
GPR161, NTRK2, BNIP3, NREP, NDNF, HELT, EN2, QKI, CACHD1, GSX2, CDON, TSPAN11, ZNF536, PCDH8, PCDHGB6, TYRP1, TENM3, HMGCS1, TMEM47, POU3F3, IGFBPL1, JAG1, DCLK2, PAX7, DTX4,
GRIA1, TRIB2, POU3F4, SRGAP3, OCA2, ZIC3, MARCKSL1, SOX1, WLS, MAGI1, PEG10, SEPTIN11, TTC3, SH3BP4, MPDZ, PMEL, DISP3, TBC1D16, TSPAN18, ITGB8, EFS, RCOR2, WNT3A, RHBDL3, PHF21B,
CRABP1, CRMP1, MAGED4B, CNTN2, CDC42EP4, NIPSNAP1, DACH1, ARVCF, GPC2, DDR1, TRIM2, ACTG1, LMO1, PFN2, GBX2, WSCD1, LRRN3, CRYM, TMEM169, ARHGAP21, TPBG, MYEF2, MITF, LLGL1, FIGN,
ANKRD6, BCHE, ZNF618, SCUBE2, SBK1, IGSF3, IGDCC3, KDM5B, PNMA1, MAP2, NR2F2, NONO, FAM181A, SALL1, DBN1, MAPK10, FDFT1, ZNF260, EPHA7, GSTA4, JAM2, MMP17, NPAS3, CRB1, CNPY1,
DRAXIN, RGMA, RGS20, ADGRV1, NOVA2, MKRN3, RUFY3, ABI2, LZTS1, DCT, IRX1, CTNNB1, ZNF521, LRRN1, HMGCR, YWHAE, TFAP2A, UBE2Q2P8, EDA2R, FNBP1L, GPM6B, HDAC2, MAGEF1, GTF2I, MATCAP1,
FEZ1, EBF2, PHF6, TTYH3, MSI2, MYH10, HES5, HS3ST3B1, MN1, PLPPR3, HES6, EBF3, TUBB, GDF10, ZNF629, SQLE, ADGRL2, GLI2, GNG2, PRTG, PBX3, SPSB4, NEUROD4, ARMCX3, TRIM67,
KLHL25, EPHB1, ZFHX4, VAT1, USP22, NHSL1, CHL1, COL1A2, SPAG9, SEPTIN2, ZKSCAN1, LYPD1, NCKAP5, TOX3, HEY1, VN1R76P, ABAT, RFX3, MYCL, DPYSL3, DCAF7, ATAT1, IGFBP2, CCNJ, ILDR2,
HNRNPH3, SEPTIN3, HNRNPA1, SCRN1, P4HA1, LRIG1, FMN1, SNCAIP, MAGED4, NEO1, ANXA11, PIK3R3, EPHA3, MEIS1, BRD3, ZNF532, TACR1, KLHDC8A, SKIDA1, EFNA2, IL17RD, SOX11, TUBB2A, DHX40, PLCH1,
ADAMTS7, OR4A45P, NINL, ADGRG1, TRO, IDI1, NOVA1, CRACD, ISYNA1, ENO1, MARCHF6, PPP2R1A, PLEKHG1, ZIC2, CEP170, UBE2E3, APBA2, FAM171A2, SLC45A2, SCHIP1, OAZ2, ASCL1, ELAVL3, BASP1, ADGRL3

Transcription factor: PAX3 (paired box 3)
